Organism: Rattus norvegicus
Source: Gene Ontology annotations
Aspect: molecular function
Evidence codes: IEA electronic annotation; ISO sequence orthology

Genes annotated directly (1):
- Slc17a9 (solute carrier family 17 member 9): enables, IEA; ISO

GO term: purine nucleotide uniporter activity
Catalysis of the active transport of purine nucleotides across a membrane by a mechanism involving conformational change, where energy for active transport is derived from membrane potential if the solute is charged.
Identifier: GO:0160042
Parent terms: is a purine nucleotide transmembrane transporter activity; is a membrane potential driven uniporter activity
